# PMC2983445__F3

Organism: Homo sapiens
Source: Harmonizome dataset PFOCR Pathway Figure Associations 2023
Set type: pathway

Growth factor signaling pathways mediating survival in multipotential stromal cells (Pathway Figure Optical Character Recognition, )

Genes (7):
- EGF (epidermal growth factor)
- XIAP (X-linked inhibitor of apoptosis)
- HGF (hepatocyte growth factor)
- EGFR (epidermal growth factor receptor)
- FOXO1 (forkhead box O1)
- FOXO4 (forkhead box O4)
- BCL2 (BCL2 apoptosis regulator)

Study: PMC2983445
Link: https://pfocr.wikipathways.org/figures/PMC2983445__F3.html
